Set: PMC12005818-ADVS-12-2413491-s001.pdf-141-STAT6_STAT6
Species: Homo sapiens
Database: Harmonizome dataset Rummagene Transcription Factor Associations 2026
Study: PMC12005818
Set type: transcription factor
Association: gene-transcription factor associations from automated text-mining of biomedical literature
Measurement: association by text-mining

Genes (12):
- TRIM34 (tripartite motif containing 34)
- TCTN2 (tectonic family member 2)
- TMUB2 (transmembrane and ubiquitin like domain containing 2)
- TMED2 (transmembrane p24 trafficking protein 2)
- SYTL1 (synaptotagmin like 1)
- TRIM6 (tripartite motif containing 6)
- STAT6 (signal transducer and activator of transcription 6)
- TSPAN31 (tetraspanin 31)
- TMEM101 (transmembrane protein 101)
- TRIM5 (tripartite motif containing 5)
- STMN1 (stathmin 1)
- TRNP1 (TMF1 regulated nuclear protein 1)
